EGFL7
Homo sapiens, miEAA, miRTarBase mature

microRNAs (3):
- hsa-miR-126-3p
- hsa-miR-133a-3p
- hsa-miR-361-5p
